Organism: Homo sapiens
Source: Rat Genome Database disease ontology annotations
Evidence codes: IAGP association of genotype and phenotype

Genes annotated directly (1):
- SLC10A2 (solute carrier family 10 member 2): IAGP from OMIM; IAGP from ClinVar PMID:17576681; IAGP from ClinVar PMID:19653651; 2 more

Disease: Primary Bile Acid Malabsorption 1
Identifier: DOID:9007940
Synonyms: PBAM1; SLC10A2-RELATED CONDITION
Parent terms: is a Primary Bile Acid Malabsorption
